Organism: Danio rerio
Source: Gene Ontology annotations
Aspect: biological process
Evidence codes: IGI genetic interaction; IMP mutant phenotype

Genes annotated directly (2):
- otofb (otoferlin b): acts upstream of or within, IGI with ZFIN:ZDB-MRPHLNO-150508-4, ZFIN:ZDB-MRPHLNO-150508-5 PMID:25582200
- zc4h2 (zinc finger, C4H2 domain containing): acts upstream of or within, IMP PMID:36250278

Further genes annotated to more specific terms (4):
pcdh15a, pcdh15b, slc17a8, ush1ga

GO term: neuromuscular process controlling balance
Any process that an organism uses to control its balance, the orientation of the organism (or the head of the organism) in relation to the source of gravity. In humans and animals, balance is perceived through visual cues, the labyrinth system of the inner ears and information from skin pressure receptors and muscle and joint receptors.
Identifier: GO:0050885
Parent terms: is a neuromuscular process
Child terms with annotated genes: equilibrioception (4)
